# GOBP__DE_NOVO_IMP_BIOSYNTHETIC_PROCESS

Organism: Homo sapiens
Source: MSigDB 2026.2.Hs, GO biological process

'de novo' IMP biosynthetic process

Members (6):
- ATIC (5-aminoimidazole-4-carboxamide ribonucleotide formyltransferase/IMP cyclohydrolase)
- GART (phosphoribosylglycinamide formyltransferase, phosphoribosylglycinamide synthetase, phosphoribosylaminoimidazole synthetase)
- PFAS (phosphoribosylformylglycinamidine synthase)
- PPAT (phosphoribosyl pyrophosphate amidotransferase)
- PAICS (phosphoribosylaminoimidazole carboxylase and phosphoribosylaminoimidazolesuccinocarboxamide synthase)
- ADSL (adenylosuccinate lyase)

Exact source: GO:0006189
